Set: TG(18:1(11Z)/o-18:0/20:3n6)
Species: Homo sapiens
Database: Harmonizome dataset HMDB Metabolites of Enzymes
Link: http://www.hmdb.ca/metabolites/HMDB49690
Set type: metabolite
Association: protein-metabolite associations by manual literature curation
Measurement: association by literature curation

Genes (34):
- MOGAT1 (monoacylglycerol O-acyltransferase 1)
- LPL (lipoprotein lipase)
- CD36 (CD36 molecule (CD36 blood group))
- PNLIPRP1 (pancreatic lipase related protein 1)
- CPT2 (carnitine palmitoyltransferase 2)
- PNPLA3 (patatin like domain 3, 1-acylglycerol-3-phosphate O-acyltransferase)
- CETP (cholesteryl ester transfer protein)
- PNLIPRP2 (pancreatic lipase related protein 2 (gene/pseudogene))
- PLB1 (phospholipase B1)
- DGAT1 (diacylglycerol O-acyltransferase 1)
- APOA5 (apolipoprotein A5)
- LIPF (lipase F, gastric type)
- CEL (carboxyl ester lipase)
- P4HB (prolyl 4-hydroxylase subunit beta)
- APOE (apolipoprotein E)
- LIPA (lipase A, lysosomal acid type)
- MTTP (microsomal triglyceride transfer protein)
- PNLIP (pancreatic lipase)
- LIPC (lipase C, hepatic type)
- APOB (apolipoprotein B)
- DGAT2 (diacylglycerol O-acyltransferase 2)
- MGLL (monoglyceride lipase)
- APOA1 (apolipoprotein A1)
- SLC27A1 (solute carrier family 27 member 1)
- LIPG (lipase G, endothelial type)
- LIPE (lipase E, hormone sensitive type)
- CPT1A (carnitine palmitoyltransferase 1A)
- CES1 (carboxylesterase 1)
- MOGAT3 (monoacylglycerol O-acyltransferase 3)
- APOC3 (apolipoprotein C3)
- APOA4 (apolipoprotein A4)
- PNPLA4 (patatin like domain 4, phospholipase and triacylglycerol lipase)
- CPT1B (carnitine palmitoyltransferase 1B)
- MOGAT2 (monoacylglycerol O-acyltransferase 2)
